Organism: Mus musculus
Source: Gene Ontology annotations
Aspect: molecular function
Evidence codes: IBA biological aspect of ancestor; IPI physical interaction; ISO sequence orthology

Genes annotated directly (2):
- Ifnk (interferon kappa): enables, IBA; ISO
- Ifnb1 (interferon beta 1, fibroblast): enables, IPI with Ifnar1 PMID:23872679; IBA

Genes annotated directly: enables, IBA (19):
- Gm13283 (predicted gene 13283)
- Ifna6 (interferon alpha 6)
- Ifnab (interferon alpha B)
- Ifna12 (interferon alpha 12)
- Ifna15 (interferon alpha 15)
- Ifna7 (interferon alpha 7)
- Ifne (interferon epsilon)
- Ifna11 (interferon alpha 11)
- Ifna16 (interferon alpha 16)
- Ifna2 (interferon alpha 2)
- Ifna4 (interferon alpha 4)
- Gm13275 (predicted gene 13275)
- Ifna14 (interferon alpha 14)
- Gm13271 (predicted gene 13271)
- Gm13276 (predicted gene 13276)
- Ifna9 (interferon alpha 9)
- Ifna1 (interferon alpha 1)
- Ifna13 (interferon alpha 13)
- Ifna5 (interferon alpha 5)

GO term: type I interferon receptor binding
Binding to an interferon-type I receptor, a heterodimeric complex composed of an alpha subunit (IFNAR1) and a beta subunit (IFNAR2).
Identifier: GO:0005132
Synonyms: interferon-alpha/beta receptor binding
Parent terms: is a cytokine receptor binding; is a protein-containing complex binding
